DMBA BOSS
Homo sapiens, Enrichr library DSigDB

Set type: genes related to a drug: targets, kinase assay hits, perturbation signatures and literature links
Resource: http://tanlab.ucdenver.edu/DSigDB/DSigDBv1.0/

Genes (39):
- ABCA1 (ATP binding cassette subfamily A member 1)
- AHR (aryl hydrocarbon receptor)
- APLNR (apelin receptor)
- AR (androgen receptor)
- ATAD5 (ATPase family AAA domain containing 5)
- BCL2 (BCL2 apoptosis regulator)
- CASP3 (caspase 3)
- CDT1 (chromatin licensing and DNA replication factor 1)
- CYGB (cytoglobin)
- CYP19A1 (cytochrome P450 family 19 subfamily A member 1)
- CYP2C8 (cytochrome P450 family 2 subfamily C member 8)
- DRD2 (dopamine receptor D2)
- ESR1 (estrogen receptor 1)
- GMNN (geminin DNA replication inhibitor)
- GPX1 (glutathione peroxidase 1)
- HIF1A (hypoxia inducible factor 1 subunit alpha)
- HSD17B10 (hydroxysteroid 17-beta dehydrogenase 10)
- HSPB1 (heat shock protein family B (small) member 1)
- LDHA (lactate dehydrogenase A)
- MDM2 (MDM2 proto-oncogene)
- MDM4 (MDM4 regulator of p53)
- NFE2L2 (NFE2 like bZIP transcription factor 2)
- NLRP3 (NLR family pyrin domain containing 3)
- NR1H4 (nuclear receptor subfamily 1 group H member 4)
- NR1I2 (nuclear receptor subfamily 1 group I member 2)
- NR3C1 (nuclear receptor subfamily 3 group C member 1)
- OPRD1 (opioid receptor delta 1)
- OPRM1 (opioid receptor mu 1)
- PCNA (proliferating cell nuclear antigen)
- PLAT (plasminogen activator, tissue type)
- PPARG (peroxisome proliferator activated receptor gamma)
- REXO1L1P (REXO1 like 1, pseudogene)
- RNASEH2A (ribonuclease H2 subunit A)
- RXRA (retinoid X receptor alpha)
- SLC7A1 (solute carrier family 7 member 1)
- SOD1 (superoxide dismutase 1)
- TP53 (tumor protein p53)
- TSC1 (TSC complex subunit 1)
- VEGFA (vascular endothelial growth factor A)
